Set: GOMF_C_X_C_CHEMOKINE_BINDING
Species: Mus musculus
Database: MSigDB 2026.2.Mm, GO molecular function
Description: C-X-C chemokine binding
Exact source: GO:0019958

Members (8):
- A2m (alpha-2-macroglobulin)
- Ackr3 (atypical chemokine receptor 3)
- Cxcr1 (C-X-C motif chemokine receptor 1)
- Cxcr2 (C-X-C motif chemokine receptor 2)
- Cxcr3 (C-X-C motif chemokine receptor 3)
- Cxcr6 (C-X-C motif chemokine receptor 6)
- Gpr182
- Hmgb1 (high mobility group box 1)
